congenital stationary night blindness 1B
Caenorhabditis elegans, Alliance of Genome Resources disease annotations

A congenital stationary night blindness characterized by autosomal recessive inheritance that has material basis in mutation in the GRM6 gene on chromosome 5q35.

Identifier: DOID:0110865
Synonyms: congenital stationary night blindness 1B autosomal recessive; congenital stationary night blindness, type 1B; CSNB1B
Parent terms: is a congenital stationary night blindness; is a autosomal recessive disease
Evidence codes: IEA electronic annotation

Associated genes (1):
- mgl-3 (G-protein coupled receptors family 3 profile domain-containing protein): implicated via orthology, IEA based on GRM6 (Hsa), Grm6 (Mmu)
